microRNA set: peptidyl-lysine crotonylation (GO:0140066)
Species: Homo sapiens
Database: miEAA, GO Annotations indirect mature

microRNAs (54):
- hsa-let-7b-5p
- hsa-miR-1238-5p
- hsa-miR-129-5p
- hsa-miR-1296-3p
- hsa-miR-1297
- hsa-miR-1305
- hsa-miR-130b-5p
- hsa-miR-140-5p
- hsa-miR-149-5p
- hsa-miR-150-5p
- hsa-miR-181b-5p
- hsa-miR-181d-5p
- hsa-miR-182-5p
- hsa-miR-193b-3p
- hsa-miR-194-5p
- hsa-miR-200b-3p
- hsa-miR-200c-3p
- hsa-miR-23b-3p
- hsa-miR-25-3p
- hsa-miR-26a-5p
- hsa-miR-26b-5p
- hsa-miR-30a-3p
- hsa-miR-30c-5p
- hsa-miR-3173-3p
- hsa-miR-328-5p
- hsa-miR-374a-5p
- hsa-miR-429
- hsa-miR-4428
- hsa-miR-4433b-3p
- hsa-miR-4447
- hsa-miR-4465
- hsa-miR-4472
- hsa-miR-4481
- hsa-miR-4745-5p
- hsa-miR-4758-5p
- hsa-miR-498-5p
- hsa-miR-555
- hsa-miR-574-3p
- hsa-miR-574-5p
- hsa-miR-595
- hsa-miR-615-3p
- hsa-miR-6755-5p
- hsa-miR-6795-5p
- hsa-miR-6818-5p
- hsa-miR-6835-5p
- hsa-miR-6841-5p
- hsa-miR-6867-5p
- hsa-miR-6885-3p
- hsa-miR-6885-5p
- hsa-miR-6887-5p
- hsa-miR-6891-5p
- hsa-miR-7109-5p
- hsa-miR-9-5p
- hsa-miR-92a-3p
